mannosyl-oligosaccharide 12-alpha-mannosidase activity
Homo sapiens, miEAA, miRPathDB GO Molecular function mature

microRNAs (3):
- hsa-miR-125b-5p
- hsa-miR-146a-5p
- hsa-miR-7153-5p
